# PMC12103066-FEBS-292-2688-s001.pdf-171-SREBF1_SREBF1

Organism: Homo sapiens
Source: Harmonizome dataset Rummagene Transcription Factor Associations 2026
Set type: transcription factor
Association: gene-transcription factor associations from automated text-mining of biomedical literature
Measurement: association by text-mining

Genes (31):
CHID1 SMAP2 TMEM184B YIPF4 PTPN9 ITGA5 LCMT1 NPEPPS PRXL2B RNF213 SIKE1 PPM1F ZIC2 CDR2L C19orf33 DENND1A RAD23A ARMC6 TMEM71 ACAA1 MPI KDM4A PPP4R3B PHAF1 TBC1D9B
IPO8 CLIP1 MRPS2 SEMA4C ZNF326 GPN1

Study: PMC12103066
